Organism: Homo sapiens
Source: Enrichr library Jensen COMPARTMENTS
Set type: proteins located in a subcellular compartment
Resource: http://compartments.jensenlab.org/

Genes (32):
- UBR5 (ubiquitin protein ligase E3 component n-recognin 5)
- SDHD (succinate dehydrogenase complex subunit D)
- CYB5A (cytochrome b5 type A)
- AQP1 (aquaporin 1 (Colton blood group))
- SDHB (succinate dehydrogenase complex iron sulfur subunit B)
- MDH2 (malate dehydrogenase 2)
- BAG6 (BAG cochaperone 6)
- MT-TC (mitochondrially encoded tRNA cysteine)
- SIRPA (signal regulatory protein alpha)
- ACO2 (aconitase 2)
- SDHA (succinate dehydrogenase complex flavoprotein subunit A)
- GYPA (glycophorin A (MNS blood group))
- OGDH (oxoglutarate dehydrogenase)
- SOX21 (SRY-box transcription factor 21)
- NNT (nicotinamide nucleotide transhydrogenase)
- XDH (xanthine dehydrogenase)
- CRYZ (crystallin zeta)
- G3V173
- IDH3A (isocitrate dehydrogenase (NAD(+)) 3 catalytic subunit alpha)
- DECR1 (2,4-dienoyl-CoA reductase 1)
- MT-TA (mitochondrially encoded tRNA alanine)
- FXN (frataxin)
- GALK1 (galactokinase 1)
- ERLIN2 (ER lipid raft associated 2)
- PADI1 (peptidyl arginine deiminase 1)
- FH (fumarate hydratase)
- IDH3B (isocitrate dehydrogenase (NAD(+)) 3 non-catalytic subunit beta)
- IFT172 (intraflagellar transport 172)
- ACRV1 (acrosomal vesicle protein 1)
- MRO (maestro)
- SDHC (succinate dehydrogenase complex subunit C)
- ACO1 (aconitase 1)

Gene set: Fumarate reductase complex
